Organism: Mus musculus
Source: miEAA, NPInter mature

microRNAs (42):
- mmu-miR-186-3p
- mmu-miR-465c-3p
- mmu-miR-431-3p
- mmu-miR-141-3p
- mmu-miR-466i-3p
- mmu-miR-1191a
- mmu-miR-222-3p
- mmu-miR-466l-3p
- mmu-miR-742-3p
- mmu-miR-883b-3p
- mmu-miR-340-3p
- mmu-miR-188-3p
- mmu-miR-743b-3p
- mmu-miR-743a-3p
- mmu-miR-693-3p
- mmu-miR-654-3p
- mmu-miR-764-3p
- mmu-miR-30a-3p
- mmu-miR-669f-3p
- mmu-miR-465a-3p
- mmu-miR-465b-3p
- mmu-miR-706
- mmu-miR-24-1-5p
- mmu-miR-1943-5p
- mmu-miR-410-3p
- mmu-miR-30e-3p
- mmu-miR-411-3p
- mmu-miR-137-3p
- mmu-miR-703
- mmu-miR-496a-3p
- mmu-miR-698-3p
- mmu-miR-367-3p
- mmu-miR-377-3p
- mmu-miR-149-5p
- mmu-miR-694
- mmu-miR-221-3p
- mmu-miR-144-3p
- mmu-miR-760-3p
- mmu-miR-338-3p
- mmu-miR-669e-5p
- mmu-miR-32-5p
- mmu-miR-1928

microRNA set: Kit
